Organism: Dictyostelium discoideum
Source: Gene Ontology annotations
Aspect: molecular function
Evidence codes: IBA biological aspect of ancestor; IEA electronic annotation; IGI genetic interaction; IMP mutant phenotype

Genes annotated directly (1):
- pyr56 (UMP synthase): enables, IMP PMID:2017144; IGI with UniProtKB:P03962 PMID:2835631; IGI with UniProtKB:P03962 PMID:8500761; IEA; 1 more

GO term: orotidine-5'-phosphate decarboxylase activity
Catalysis of the reaction: H+ + orotidine 5'-phosphate = CO2 + UMP.
Identifier: GO:0004590
Parent terms: is a carboxy-lyase activity
